# TEAD1 (TEA domain transcription factor 1) (part 1 of 7)

Organism: Homo sapiens
Source: GTRD 20.06
Method: at least one ChIP-seq meta-cluster of the factor in the promoter, -1000 to +100 bp from the transcription start site

Bound genes (19431):
ATP6V1G1, ENSG00000225264, AC002470.1, OPTN, ALMS1, ENSG00000268643, DDX47, ENSG00000244649, CDK5R1, LRSAM1, ZNF600, ENSG00000264575, ENSG00000259160, BCL10, BMPR1AP1, AL122125.1, SIX1, CBLL1-AS1, ENSG00000251162, ANKRD49, TRAF6, ENSG00000250299, IFIH1, FSIP1, SSR2,
PAIP2, ZNF571, SF3B1, ALG8, LOC107986951, SLC7A6OS, LINC01843, RN7SL487P, ENSG00000213393, BATF2, STX16-NPEPL1, THNSL1, ENSG00000279114, PPP1R7, PKN3, ACAT1, NDUFB8, CARS1, LOXL1-AS1, POLR3K, PLEKHA3, USP53, ZNF282, MSMO1, HOTAIR,
SLC6A14, KRTCAP2, SLC37A3, AP000769.2, LOC124900192, WRNIP1, MCHR1, ATP5F1D, LINC01276, NUDT18, EZH1, FRA10AC1, IQCK, ENSG00000236591, MIR563, RPH3AL, NEMP2, CCND3, SCARNA17, ENSG00000279539, ENSG00000242797, COMMD5, CDV3, ACOT6, NALT1,
OVOL1, TBILA, LINC02539, ENSG00000279488, GINS1, ENSG00000255299, LINC01800, RAB34, ENTPD3-AS1, DIP2A, ZCCHC2, EBNA1BP2, GLRX3, BRD2, LRRC2-AS1, PCED1B, RPAP1, TFF1, INMT, ENSG00000224043, FER, ZNF511-PRAP1, ENSG00000267001, LMAN2, AC005696.1,
ABCA7, SUCO, MAGI1, LOC105370802, SART3, LAMA3, MIR4710, AC105450.1, ARHGEF16, ENSG00000218180, ZNF326, AC027243.2, MCM3, AL136301.1, JDP2, AKAP7, DDX50, RPL18AP5, FKRP, SOX9-AS1, ENSG00000213644, ENSG00000225741, ENSG00000236107, ST6GALNAC2, SNAP23,
NPHP3-ACAD11, GOLM1, KRT10, MCMDC2, ENSG00000230593, ENSG00000144785, HEATR5A, SLC25A28, C17orf75, LINC00968, SMIM19, FAM76B, FBXL5, RRN3, RHEBL1, DCBLD2, ENSG00000267140, TDRP, AC092941.2, TBC1D23, ENSG00000276087, ZNF250, LCA5, HCG20, AP003049.2,
LOC124906194, ENSG00000232352, AC138123.1, TPM3, RPS6KB1, GNA12, NKX3-2, HBS1L, TMEM121, ENSG00000240935, ROPN1B, DECR1, CTBP1, RNU6-178P, ENSG00000232406, PCMT1, NLRP10, HOXA7, SPATA2, ZBTB5, LRRN3, F2RL3, ENSG00000259709, BTBD17, SNAPC4,
LINC02611, WDR41, ENSG00000225931, AC092920.1, FGF7, ENSG00000228445, TMEM43, DHTKD1, OXLD1, RPGR, AC018761.4, TAF8, SIRT1, RAB5C, ENSG00000213032, PNLIPRP1, LINC01307, FANCI, BACC1, AC015813.1, ENSG00000215296, TRAPPC4, CHD3, PLAGL2, ZNF248,
ENSG00000245694, AC022150.1, LINC01409, RNU6-411P, BGN, NXPH3, ZBED3-AS1, MOSPD2, ENSG00000279691, ZC2HC1C, SLC10A7, FBXL3, GYS1, B3GAT3, TMEM237, AC084125.1, DCP1B, TMX3, KCNK15, C2CD5, ENSG00000279431, ENSG00000235685, OTOP2, ENSG00000242686, LINC03009,
NEK5, KAT2B, KLK5, LOC105274304, LOC105372480, AL359258.2, ZC3H18, RAP2C, GLB1L2, AC004771.3, LINC01549, FBRS, EMBP1, LUC7L3, ZNRF3, ELOVL1, ARAP1-AS2, CCL2, LAMP1, NDUFC1, SKP1, FZD3, NTHL1, AC127521.1, ATAD1,
HNF1A-AS1, MPZL2, ENSG00000276991, ENSG00000259738, LOC101928796, LOC645967, AHNAK, RBM4B, LRRC28, RMND5B, KCTD9, RBM20, AC011462.2, LINC00543, COX17, SMNDC1, COG4, CDC42, ENSG00000260674, TSTD3, ODAD1, SEMA3D, ZMYM2, AQP3, LOC100505942,
TRABD-AS1, ENSG00000230201, ADH7, LHCGR, STIMATE-MUSTN1, SLC25A32, PLAAT3, RPL30P3, NCAPH2, LINC02846, ADGRL1-AS1, DHX15, NIF3L1, COL9A2, ALDH6A1, CDK14, ERLIN2, KLHL27, AC091564.2, LPAR1, AC096745.2, QTRT2, AAMDC, AL355073.1, PDSS1,
KY, PLSCR4, SLC38A5, BCORL1, MYRF, LENG9, RABGAP1L, ENSG00000228323, SIX4, ABCC12, SCNN1A, MIR200A, IFT74, CCZ1, ENSG00000213946, ENSG00000225506, TNNT2, PCCA, PDCD6, CSE1L, AC145285.3, CLPX, SKAP1-AS2, STOML1, DUSP16,
AC104521.1, CFAP65, TRRAP, MAGOH-DT, RNFT1-DT, ST20, NATD1, LIPT2, NUDT14, UTP3, NUTF2, LOC105370635, LRCH4, PFKFB1, CAPN5, AHCYL1, GPRIN2, TRANK1, APBB2, ENSG00000271784, EVI5L, AP3S2, SPAG17, AC004069.1, LINC01635,
SERPINB9, DUSP9, CNN1, EPB41L1, ENSG00000270558, FAH, HCAR1, ARL14EPL, CLU, CMTM4, ENKD1, PELP1, CHD1, AC069234.1, LOC105374171, CFAP69, SLC16A5, LOC101060164, RN7SL41P, BAZ1A-AS1, CBFA2T2, RANBP17, ENSG00000235371, RAB17-DT, AC010487.3,
GPR137, MIR34AHG, AC005013.1, OPHN1, MIR676, QARS1, AP1G2, PITPNM1, PMPCB, LSS, ADAM19, ENSG00000261227, SWT1, RN7SL441P, ENSG00000277119, LRRFIP2, AC100778.2, SCARB2, ZNF544, ENSG00000274732, ENSG00000251215, KDM5A, RNU6-1154P, FHL3, ENSG00000258457,
ZBTB38, ENSG00000228816, HLA-DPA1, VIPAS39, CSF1, AC007849.1, BID, TRPV2, SSTR1, AC126763.1, ENSG00000227482, SPATA12, CDC42BPG, DNAH11, KITLG, LYSMD4, AP003555.1, ACTL7B, ENDOV, POLR2J4, AC008083.3, SNORD114-18, AC006111.2, AC034232.2, HOXB6,
RN7SL564P, ACOT2, BAG3, YDJC, E2F7, IL24, DQX1, ANXA8, HSPA4, AC010273.3, ENSG00000220125, MIR3188, TMEM74B, RPL36P1, SNORD13, UIMC1, RBP1, GPT, COL4A3, FNIP2, HBZP1, RPL27, TAOK2, RARG, ICA1,
LGALS9C, FOXRED1, ENSG00000225795, ADAT3, CCN2, AFG2A, GSK3B, ENSG00000253771, PDCL3, ENSG00000256861, RNA5SP89, SCAND3, AC004156.1, PLXND1, CHIC2, SQLE-DT, NUP50, DUOX1, ENSG00000230710, ZNF280D, RNU6-466P, STK11, AC010198.1, SERPINH1, ZSCAN31,
CSRP2, FAM13B, CASP4LP, AL445223.1, AC092747.1, PRMT2IP, ZDHHC4, AL049780.2, ZNF395, ENSG00000261071, ENSG00000270136, AC010201.1, RABGAP1L-DT, SPG11, PGS1, IGFBP3, PDPN, AL031668.1, ERBB4, NOL4L, TMEM163, TRIM45, SNORA37, TMEM170A, ENSG00000216621,
PHF19, AC104051.1, FLYWCH2, ENSG00000231878, CARD10, SPACA6, L2HGDH, VARS1, INTS6-AS1, ENSG00000226261, CBLL1, CREB5, TMEM230, THSD4, H4C16, ENSG00000236318, POLR1C, ENSG00000254979, PLCG1, ESS2, NT5DC3, GASK1A, SRSF2, EPM2A-DT, CAV2,
ENSG00000223653, PRKACB, CYLD, INSRR, TDRD5, RNU6-884P, FOXRED2, AREG, RN7SL621P, RN7SL648P, ENSG00000163156, F13A1, ABCC5, C2orf15, AC055811.3, EGF, ALKBH3-AS1, MEIG1, BARX1-DT, SIGLECL1, UTP4, LINC02914, VSTM2A, RNA5SP268, CNKSR1,
SELENOM, UNC13B, SLC22A4, PRPF31, ZGPAT, AL589642.2, ENSG00000256372, AC118755.2, TREM1, SRPK2, LOC105372424, THEM6, ACTN3, RELL2, DOK3, EIF3F, NKX6-1, GALC, AL442128.2, CIART, NLGN1-AS1, ATP5IF1, C1orf216, PISD, AC115618.1,
AC004231.3, ENSG00000259441, AQP5, TIFAB-AS1, COX11, LRIG3-DT, AL163953.1, RPL3P7, PHRF1, LRP2BP, TSPAN14, CFH, CTDSPL2, ENSG00000253172, AC133106.1, CCR1, CAPN2, GRB10, ENSG00000258017, GLIPR1, GTPBP3, ENSG00000237892, RPS16P1, IWS1, ENSG00000203709,
ZNF432, GPC3, SHBG, FLNC, IL11RA, UBAC2, LARP1, PLAUR, SETX, LOC102723971, MAP1B, TRIM26, CTSO, ENSG00000241102, NDRG1, PATL1, TFE3, PAM, VASH2, PHF11, LOC105375875, ARHGEF10L, KIF23-AS1, C1orf220, TOMM20L,
RNFT1, FIBP, ENSG00000232185, NOVA1-DT, ENSG00000248461, ZFP42, NCAM2, ENSG00000279029, RASSF10, HEATR4, MAP3K8, TMC4, ENSG00000181135, AC093152.1, COMTD1, S1PR2, MEF2C, TRMT13, RNA5SP273, ENSG00000269476, ENSG00000175170, ENSG00000232855, RBMS1, ZNF56P, ATF2,
MIR1208, RP2, PYCR2, CENPI, MELK, NSFL1C, RN7SKP92, GSTA4, EFR3B, AP005482.3, SLC35F4, NAA10, TTPA, ENSG00000261575, RUSC1, CDC37L1-DT, PDPK1, TNFRSF11B, MELTF-AS1, TMEM95, JPH2, SCAPER, RNA5SP60, BBOF1, ARHGEF25,
CYP2R1, RNU12, PLD1, AL020996.3, RNU6-444P, PSMD4, AL139383.1, LINC02961, ENSG00000251508, DUS1L, SUV39H2, TMEM258, JSRP1, ENSG00000232532, RPL23AP79, RNF7, WDR20, LOC105369728, HM13-IT1, ADSS1, ANK3, ENSG00000230955, ENSG00000237753, QRICH2, PEAK1,
MIR548M, CCDC47, RNF187, WDR36, ENSG00000258924, SORL1, MIR3928, LINC00870, ARHGEF11, SLC39A13, ENSG00000229666, ENSG00000228236, ACER2, IFT70B, GFY, AC008805.2, SOX6, PCNX1, IGHD2-21, AP005137.2, ENSG00000217094, CKS2, COQ5, IKZF1, LSM10,
CFAP206, AC009806.1, TRAV6, HEBP2, RNU6-246P, CCDC142, AL645608.8, UBAC2-AS1, CASC11, TTC8, ENSG00000232203, LINC00879, ENSG00000235020, PCDHGB4, AC039056.2, RN7SL665P, CSNK2A1, LOC124900275, AC079305.3, ENSG00000229815, FKBP11, CLMAT3, DCUN1D4, MTDH, ENSG00000249820,
SACK1E, RSL1D1, GNL1, ENSG00000230295, MIR3650, ENSG00000203706, IL32, TINF2, DDOST, LINC01144, RAB3IP-DT, SLC25A44, ST7-AS1, ZDHHC9, ENSG00000227702, ENSG00000269038, TLE3, BRD10, KRABD2, LMAN2L, LRRC1, ITPR3, HES2, KIF15, AC007952.6,
ENSG00000175604, FXYD1, GRAMD4, MAMDC2, CMAHP, OR2AP1, PALD1, AGXT2, ACSM3, DNAJC14, SDSL, RNA5SP354, ISLR2-AS1, ENSG00000269859, ABHD14B, ENSG00000120341, GNAQ, SACK1F, RGS9BP, ADNP-AS1, RNU6-1191P, SCEL, DNMBP, ENSG00000244573, NEU3,
LOC124904546, CIDEB, KANK1-AS1, MIR3199-1, MYCBPAP, RNU6-1067P, KRTAP2-3, CENPX, ENSG00000267179, ENSG00000251234, GMPPA, RNU7-115P, TFF3, GCLM, AC007601.2, AC004870.2, INPP5J, TMBIM4, MIR4269, ENSG00000228791, NDUFA5, NCCRP1, PRKG1-AS1, ENSG00000206120, ENSG00000236500,
ADAM22, MINCR, IDH2, EIF4H, ADH1C, RNF113A, ZDHHC12, AL590705.1, CARD14, ARSD, RPS29P20, LINC01109, MIR191, VPS8, BCRP7, PTGES2-DT, ENSG00000257767, LINC00853, ENSG00000259720, PXT1, LRRC41, ENSG00000255254, DR1, HRCT1, TMEM101,
AC108868.2, MORN1, DDX39B-AS1, SERPINE2, AC010205.1, RBM25, SSBP2, PCDHB18P, DEMA1, PDCD2, AP001439.1, CFAP61, THAP7, CRPPA, ENSG00000272524, CDCP2, EIF3B, CYP2S1, ENSG00000233937, ZNF227, ALDH4A1, LOC105369306, PPAN, RALGAPA1, ENSG00000186493,
WLS, BMP1, AC015878.2, ENSG00000234233, MPIG6B, APRT, TSC22D2, ENSG00000280778, SNHG10, LINC02434, NPTN, WDR73, REEP4, ANAPC4, AL162274.1, BLMH, CACNA2D2, PSORS1C1, SMG1, LINC02706, FRAT2, HAGH, FXR2, ENSG00000229766, SSU72,
RBM26, CCDC12, HMGB1, ZNF256, SCAMP4, LINC00707, NT5DC1, TMEM200B, TMEM167B, ENSG00000228169, ESD, HAS3, RPS4XP16, NLRC5, AC109322.1, LPP, ZNF391, ENSG00000264324, SZRD1, FAIM, RPL32P27, FAM81A, AC084346.1, SNORA16A, NDUFV1-DT,
VTI1A, MAGI2-AS3, CACFD1, ENSG00000225728, TMEM217, GADL1, FGFR2, RETREG3, GART, MIR200CHG, EAPP, LOC107986448, PARD6B, WDR27, SLC46A3, RNU5E-6P, RAMAC, COL1A2, TM4SF18-AS1, ENSG00000234509, ADK, CCDC112, ARPC3, PCDHB1, LFNG,
ELF1, LOC107984851, SELP, AC011773.1, BET1L, YJU2B, PROX1-AS1, RNF181, PTGDS, LSR, IL33R, ERICH1, GDPGP1, WFIKKN1, PDLIM5, LYAR, AC079779.1, LNC-LBCS, B3GALT5, RIPOR2, TESMIN, CHUK, THEM5, KCTD2, TEAD3,
SPRR1B, TOR4A, AL354919.1, SECISBP2, CCDC159, PDE3A, ENSG00000272057, NRTN, SPEN-AS1, WASHC2C, PTPRR, WNT5A, AC087749.2, TBC1D16, QTMAN-AS1, ENSG00000224968, ENSG00000162840, OR51E1, PAAF1, ENSG00000259003, ENSG00000231547, HYAL4, ENSG00000273179, SPEF2, MRPL16,
TPH2, SUPT3H, SPATC1, DDERMMAL, PKIG, CIT, RNY3, NPPB, MYO3B-AS1, TIPARP, ENSG00000233643, NPRL2, ENSG00000231017, USF2, RDH12, TFAP2A, SCPEP1, AP001880.2, ACTR1B, EMG1-1, TRAF4, ENSG00000261067, CLCN7, ENSG00000277599, RAB33B,
FAP, TRIM34, RHOBTB2-AS1, FADS2, ARHGAP1, MYDGF, RILPL2, AC051649.1, RNA5SP19, AC138932.5, IRF2, ENSG00000279686, ZBTB17, CXXC5-AS1, RAB29, PIGW, AL355297.2, RIDA, HRGP1, ASCC1, CASP7, USP42, PPP1R9B, CDRT4, GOPC,
VDAC1, SMURF1, GK, HINT2, ENSG00000250600, HERPUD2, GYG2, RBM15B, NBAS, MIR181C, RAD9B, NDUFA11, ELMOD2, PLEKHA2, ENSG00000224897, SLC15A3, AC010768.4, DAW1, MAGIX, H6PD, CHFR, HLA-V, TNPO1, ORAI1, TUBB,
S100A3, RPUSD3, HDAC4, SLCO2A1, BANP, DEFB121, ARHGEF37, COPA, LDB2, AC020905.1, ASTL, P2RY2, MKNK1, UBN1, CTNNBIP1, ENSG00000228348, LOC124900310, CCT4, ENSG00000255606, ENSG00000228477, ENSG00000233246, AC128709.1, DSEL-AS1, SLC15A1, BCL2L13,
SNORD27, COQ8B, MCEE, ASPH, AL133492.1, LOC100289479, DTWD2, RPS3, KCTD14, FNDC7, DNM3, NARF-AS2, SRSF1, ENSG00000258737, RCCD1, ACTR10, CATSPERG, KIF22, HGFAC, SULT1A1, TMEM116, CD2BP2, ARHGAP19-SLIT1, POLQ, SNAPC1,
TIGD5, EIF4G2, FAM181A-AS1, RNU6-1246P, CFAP97P1, UBE2L6, ZNF816, SHLD2, ENSG00000238150, SOD2, PREPL, ZFP64, PMS2, RPL27A, UBXN1, NPM3, TAF12, RBFOX2, CHTOP, ENSG00000269019, TCF12, PPFIA1, NHERF1, FKBP4, GFOD1,
AC010327.5, HBP1, NKX2-1, DRG1, ZNF253, ENSG00000228481, SON, SH3YL1, COX16, ENSG00000260729, UGCG, DNER, FANK1-AS1, DCLK3, MIR5700, ENSG00000277782, KCTD13, KCTD15, SNTB1, EIF2AK2, CHPF, AC026803.2, AC008764.6, AC019197.1, CCR5,
GBF1, STK26, ZNF264, NDUFB3, MLF2, ENSG00000253257, TGFBR1, AC114776.1, PALS1, ENSG00000233190, AC098614.1, ANKEF1, UQCR11, IL18, MIR3613, UTP15, NXNL2, CABIN1, ENSG00000204529, POU2AF3, TBC1D2, ENSG00000204709, ENSG00000214189, TTR, ENSG00000182912,
THEM4, PIK3CA, TWF1, TMEM141, RBBP8NL, CDKN2B, PEX12, ZNF431, ENSG00000203441, SYNPR, TRIL, LBHD1, H4C8, APH1B, XRCC4, USP7-AS1, RABAC1, APAF1, EPS8, PLPP5, ENSG00000230309, LOC101928525, BMI1P1, ENSG00000253445, RPS6KA5,
ENSG00000263312, ISG20, AC007663.3, TMEM185A, AC211476.2, PARGP1, GRIN2B, CNOT6L, REPIN1, LINC01531, BTN3A3, RFESD, ZNF587, ENSG00000226419, TMA7, ARSB, ZNF230-DT, LINC02615, AP003306.1, ENSG00000233396, SEPTIN8, AC008147.1, FAM20B, ENSG00000242911, PROSER2,
ENSG00000263682, ENSG00000262660, CDH20, SUPT6H, MANEA, SLC25A30, ENSG00000258101, TBC1D14, UBTD1, C1orf122, AC139530.1, NLRP3, ZNF585A, SFR1, EYA3, ATF7, SLC4A1AP, ZZEF1, LINC01252, SLCO1A2, ENSG00000279015, AP002761.2, ENSG00000259703, MAP2K6, TMEM263-DT,
ENSG00000253477, LOC124904154, DNAAF10, LINGO1, EME1, THOC7, ENSG00000260430, RPL35P1, PPP2R1B, FHL2, HMOX1, AC008966.2, LOC124900536, FRG1BP, MLLT6, AL049840.4, ZNF236, C22orf46P, SGTB, CHURC1, MMAB, AC006116.9, POLR1F, AP3S1, RNA5SP22,
SLC12A6, RGL2, RXFP4, MC5R, SLC49A4, ASAH1, ZSCAN16, DYNC2I2, LRRC75A, ACE, RRP9, HPS6, R3HDM2, AL133304.1, RNU6-531P, MAP3K13, MIR4466, AL137856.1, SPTBN1, ALS2, OGFRL1, DHRS4, CRYBA2, WAPL, AC084018.1,
RPL37P1, KIAA1586, SUGT1, RPLP1, DICER1-AS1, BCKDHB, PPWD1, CABLES2, CCDC102B, SLC12A9-AS1, ENSG00000226840, NHSL1, IL1R2, SNHG12, PGAM2, C12orf43, CCNY, AC073842.1, ADAMTS7P3, ZFYVE21, UBL5, MST1L, MRPS16, CEP89, CENPP,
UGT2B11-AS1, ENSG00000244213, ZNF222, VGLL4, ZNF236-DT, BCRP2, UBR1, MRNIP, ZNF468, ALG12, MCF2L2, ENSG00000251661, DNAJC11, TEAD2, SAMD7, AC126121.2, RPS19BP1, DDX59, ENSG00000227540, AP005432.1, THAP4, RBM41, RNA5SP21, CEACAM1, KALRN,
CRK, RNU6-293P, TSC22D1-AS1, MIR924, ENSG00000278876, MAPKBP1, CEP97, LAMP3, EHBP1, AC145285.6, MIR4521, H2AC6, ZBTB45, RCN2, ATG4B, PKD2, RNVU1-28, SLC27A3, ALDH1A1, PSG5, MOCS3, L1CAM, MIR4790, RNU6-918P, CAMKMT,
AC008443.4, MRPS18B, ENSG00000232912, AXDND1, MCM5, CHRNB4, H3P41, LRP12, ZNF219, DDX11-AS1, ENSG00000226570, UTP25, HAUS8, CFAP410, IGKC, FRMD5, SLC52A2, MIR6833, GNPNAT1, STX18-AS1, ENSG00000280299, ZNF140, KRTAP19-3, MTIF2, SRA1,
TEF, ENSG00000279605, AL663074.1, AL356753.1, AGFG1, GPBP1L1, ENSG00000218617, LOC107985645, EEF2, CTR9, ENSG00000236658, ENSG00000283138, PSRC1, LOC100419553, ENSG00000280062, NAGK, RPL7AP6, ZNF223, FCGRT, ENSG00000257129, ENSG00000280435, ATG10, ABCC6P2, PSIP1, HAS2-AS1,
SAMD14, PAFAH1B3, PARN, YWHAEP7, RTEL1, ARL6IP4, ZNF251, WDR44, DNM1, TMEM273, COXFA4L3, DDX3X, ENSG00000215811, AC119677.1, SNORD1B, RHBDD1, CARD9, ENSG00000279140, OGT, ST3GAL1, LINC00466, VAT1, PTH2, AC135388.1, ENSG00000280042,
SH2D1A, ENSG00000255663, IGHMBP2, IP6K2, TMEM88, MBNL2, TUBGCP5, TMEM254, MED27, ZNF799, MIR4714, AC025280.2, RN7SL774P, SYNJ2BP, ZNF337, ENC1, TNRC18, SLEAR, FGGY, ABHD17B, SIPA1, AC006449.6, AP002433.1, KRT81, ENSG00000260156,
HSPB3, STXBP5-AS1, ENSG00000257237, CENPBD1P, NRG4, TCP11L2, VCAN, MTERF1, C1QTNF1, RPL35AP17, SERPINI1, FCHO2, NF2, TENM3, AC073476.4, ANKHD1, CLCN4, CSAD, TAFA2, RPN1, ANAPC2, ZER1, AF213884.3, RCHY1, AC079336.1,
ISG15, PHC1, ENSG00000271727, MIX23, GTF2F1, SRPX2, RPGRIP1, TTPAL, C1orf52, CAT, ENSG00000264057, LINGO3, REX1BD, LINC02945, LPAL2, GATD1-DT, CCDC88C, ENSG00000279227, CAPZA2, CATSPERE, RNVU1-31, DLG3-AS1, ENSG00000267360, ENSG00000268858, ZSCAN5A,
DNAJB12, GRIFIN, MRNIP-DT, GRIPAP1, AC096947.1, SRRT, SNX10, MGAT3, BORCS5, AFAP1, TRIT1, ENSG00000262322, EFCAB5, RBM42, C19orf33, KIAA0232, HYAL1, ECSCR, CGRRF1, KCNC4-DT, KIF1C, AXIN2, WDR86, MND1, AC124784.1,
DDX11, CREB1, ENSG00000224063, TACC1, ROBO4, TSC22D3, AC103858.2, KRT5, LINC03146, HLA-DMA, SPAG7, ABHD14A, EZH2, VWA8, ORMDL3, ADCK1, AC015795.1, AL513412.1, ENSG00000152926, DMTF1, GOT1, GDF15, ACOT7, SNHG21, ENSG00000256206,
TMEM198, DMC1, TXNRD1-AS1, H2BC15, AC007655.1, RDH10, LOC105378305, HSD17B14, AMBP, CENPU, ENSG00000217825, KDSR-DT, HSD17B4, H2BC26, LINC02243, ENSG00000258474, ARIH2OS, ENSG00000225448, ETFDH, CIDEC, ENSG00000275645, AL162497.1, ENSG00000223478, NR1H2, AFAP1L2,
MIR3621, DNAI3, SELENOF, ZNF684, MAHAC, MROH9, SYT8, CCT6A, TNNT1, SNHG11, RN7SL222P, KLB, ENSG00000236643, AC114956.1, RNF182, ENSG00000257303, ZNF232-AS1, LINC00957, EIF2A, BCL6B, ENSG00000255234, ANKFN1, CHMP4C, SYNE4, PLEKHA6,
Z68871.1, GAS2, LOC124903956, CCAR2, ARRDC3-AS1, KRCC1, LINC00910, YES1, FBLN1, DVL3, HEATR5B, KIF20A, ENSG00000248538, UBE2V1P5, AL009181.1, ATP8B3, VAPB, ELANE, ATP6V0E2-AS1, NMT2, HJURP, ENSG00000184068, EDEM2, AIP, SNORA14B,
AUP1, IGSF3, RN7SL738P, SAR1B, PRPF3, SMOX, ELF3, HIF1AN, TIPRL, C8A, UBE2J1, MCRS1, ZDHHC19, NAP1L4P3, GCAT, GTF3C6, TMEM40, LOC124900883, ENSG00000231113, EIF5A2, Z93930.2, TINCR, HOXA6, DPH6, COX5A,
DUX4L17, MRPS12, LOC124902108, RELB, AL358472.3, HS3ST3B1, RBM14, SFXN2, LOC128071543, FUNDC1, ENSG00000241456, SCO1, SMASR, SOCS2, NFATC3, CFAP99, LSM11, ENSG00000273184, ENSG00000257830, PLEKHJ1, TENT5A, KLHL32, ZFYVE19, TTC28, SELENOV,
PXDNL, C1orf35, SORBS1, NBEA, SYVN1, LINC01852, CRISPLD1, FAM86B1, AC025754.1, AANAT, RALBP1, MIR320B1, SOD1P3, EIF3H, ZNF652-AS1, PPP6C, FBXO48, GLRB, OLFML1, RER1, PTK6, ENSG00000280277, AC124861.1, AC103740.2, AC008957.2,
AC106739.1, MIR6784, ENSG00000224988, CSRNP1, DPP3, CEP290, LHPP, CYP17A1, ENSG00000179362, THAP2, ENSG00000229367, CDC40, TMEM62, PRMT1, TMEM220-AS1, LINC02777, LINC02987, ENSG00000282836, DAPL1, CCN6, AC022034.4, IREB2, MEX3D, ADAM2, ENSG00000258504,
EPC1, HHAT, LOC100422020, SKIL, LINC02408, SLC51B, PUM1, SDHA, HMGCR, COX20, CCNJL, MED9, RUBCN, ERI3, AC019254.1, SNORA44, MRO, DLL4, AC104184.1, NCMAP, ABAT, PPP1R14B-AS1, ENSG00000237298, WASL-DT, NEIL1,
AC003681.1, RNF216P1, CNGA1, RHOG, SNORD55, USP13, FAM187A, ENSG00000276386, PIAS4, AC110769.1, RPS4XP12, ENSG00000270969, TMX4, CAPN10-DT, LOC101930276, ENSG00000256407, STAT3, ENSG00000279865, ITPKA, ADTRP, FAM87A, ENSG00000258998, TRAJ31, AC007493.2, PPIA,
TRIM46, CD99, MIR759, RPL9P14, USP10, COMMD6, NCAPD3, ZDHHC20, CD44, TRAPPC10, MAN1B1, FOXM1, FAM86JP, API5, TMEM183A, MFSD6L, PAFAH1B2, LINC00484, NHEJ1, TBC1D25, TIMM8B, HERC6, AC008735.1, CCDC144NL, SGSM2,
JADE3, AGPAT5, PAPLN, KANSL1-AS1, DGAT1, MIR4638, RN7SL208P, RABL6, RNA5SP38, LUC7L, ENSG00000258446, SH3TC2, NAA20, AC069213.1, ENSG00000271105, B9D1, LOC105373220, ENSG00000249433, ZNF485, EDC4, PCDHA7, DIABLO, C8orf44, SAMD15, ENSG00000252192,
SPSB1, L3MBTL3, FAM131B, AHSA2P, CCDC22, EIF3E, NFKBIL1, HIP1R, CCDC40, AC009118.1, COPE, AGAP3, ENSG00000276678, SNAP47, MIS12, VPS9D1, TYRO3, PPBP, AC010542.2, HNRNPA1, VPS35, ARPC4-TTLL3, ENSG00000250629, GPR50-AS1, ENSG00000226803,
SWAP70, TMEM128, KCNQ4, NDEL1, THSD7A, RNU6-117P, NOVA1, MIR6825, ENSG00000258427, ZNF276, TBL3, ENSG00000242759, RPS23P3, ZNF689, RNVU1-3, SHOC1, AC074044.1, LINC01101, SRPK2P1, GLTP, PLCE1-AS1, AL132655.2, ENSG00000251670, TBCCD1, AL355075.4,
SEC23A-AS1, AC080188.1, AC004706.1, SHC1, GPR6, HYLS1, AC139149.1, AC096736.1, FAM229B, LRRD1, ARRDC3, H2AX, DNAJA1, PRUNE2, CPLANE2, FMR1, TRADD, AC126696.1, DCUN1D1, EIF2B5, PPM1K, EML6, TNC, AC092687.1, PRPF6,
BTNL9, IL19, LAMTOR1, ZNF85, TMEM144, LIAS, ENSG00000140650, DSCR9, LINC02356, NIBAN1, CEBPA, FASTK, CERS2, CADPS, LCMT1-AS1, CFAP210, CKMT2-AS1, LRRK1, ACTR3C, KAZN, RN7SL191P, PLVAP, UQCRB-AS1, RPS6KA4, CCR10,
CALB2, RPL13A, ARID3B, ACTG1P15, PRR16, ENSG00000235501, PJVK, FUNDC2, LGALS3BP, ANK2, LINC01487, MBNL1, AC073325.1, TAF3, ZBTB35, SH2B1, CCPG1, NFKBID, DCTN4, ZFHX4, SASS6, TSLIG3C, PLA2G4C, ACCS, TEAD4,
ITGB6, IDH3B, SIRT2, PRTFDC1, BRIX1, DNAJC25-GNG10, ENSG00000245904, P3H2, SLC7A9, SERGEF, TYW3, AL449423.1, MBOAT2, FLNB-AS1, CFAP65-AS1, GTPBP8, DEGS1, CYP2J2, PIP4K2C, CDC42SE2, ENSG00000280530, AFP, AL352984.1, AC004869.2, SPIN2P1,
ZNF620, SNORD1C, POLDIP3, ATP4A, NCOR2, PPP1R35-AS1, SPINT2, ENSG00000236054, RNASE2, ENSG00000254906, CLEC2B, SLC43A1, LINC02363, AC005921.2, LYPLA1, SMPDL3A, CCDC59, RASGRF1, HIST1H3B, DDX17, AC024559.1, RFNG, NUTM1, ANGPTL1, AC080078.1,
LMO7-AS1, DOK4, MAFB, AP000894.4, ACOT1, EPOR, PON2, AL513314.2, AC084082.1, MRPL17, ENSG00000258256, ARL3, ENSG00000280281, RNA5SP204, PCSK6-AS1, RPSAP36, PCDHA6, APBA1, CAPN8, XAGE2, RNU6-1, MIR1322, ANKRD36, ATP10B, SEMA4D,
CELA3B, METTL6, EFCAB14, ENSG00000267561, ZNF410, RDH5, P2RX4, IGFBP4, NR1I3, ERI1, EHBP1-AS1, SEC23A, LOC101927993, ENSG00000251161, RGS19, HNRNPK, BHLHA15, RREB1, SPIN2A, TMED10, CUL2, TNFRSF10B, TUBAP10, FBXO3, MIR4519,
IL17RA, COPS2, ENSG00000263934, AC120042.1, CBX6, RNU6-886P, ENSG00000259843, ZXDC, CHML, FILIP1L, OCEL1, CHN2, H1-2, WARS2, VDAC2, C1QL4, PITPNM2, LOC100420119, LINC01116, TMEM232, SLC39A13-AS1, SNHG20, ADPRHL1, ARHGDIB, JAML,
AC010761.6, AC104664.1, OR6F1, PTGFRN, AL691432.2, B3GNT3, SMYD3, MAPK1IP1L, ENSG00000279789, ENSG00000227436, TPM2, DMTF1-AS1, YOD1, HMGB2, ACOX3, LOC105372710, AL008718.2, ELOVL5, AC009743.1, HLA-G, EFHD2, KIF20B, LOC124905068, DPH5, LRRC14,
COG8, AC114488.3, CRACR2B, UXT-AS1, TM2D3, KLHL6-AS1, AHI1-DT, ENSG00000249985, CCDC71L, FBXO34, RBX1, LOC100996660, AC130343.2, ZNF658, LOC122526780, CAMTA1, TIAL1, JCHAIN, ENSG00000266955, LINC02024, DNAL4, KAT2A, TOGARAM2, ENSG00000277460, ENSG00000279063,
SYTL5, ENSG00000227008, AP005120.1, ZFP14, SPACA9, TADA2B, ENSG00000250038, CLUHP3, CACNG2, ENSG00000258595, ARL8B, ABCC11, XYLB, WFIKKN2, SCMH1-DT, CYP4F12, ENSG00000258968, TUBE1, PKP2, PSMA5, KRT4, TUBA8, PARP3, TMEM102, TGM2,
CLDND1-AS1, COQ2, ENSG00000252850, SETD3, ZNF557, MTA2, PKDCC, HEATR6, PSMB11, ENSG00000230289, DRG2, FKBP8, ENSG00000257953, ARHGEF28, LOC124900307, SH3BGRL3, AL161938.1, ANGPTL3, SEPTIN7P9, TUBB8, ENSG00000181222, CMTM8, DOCK7-DT, MIPOL1, VPS36,
TIGAR, ABCG1, COA6, CACNB3, AC004223.2, LINC03235, AC018521.3, PRDX3, ENSG00000219491, CDC16, MYO16, NDUFAF1, IL7R, ENSG00000252296, AGAP5, TSHZ1, ADAMTS10, MCM8-AS1, PROS1, TTC21A, SEC11C, ENSG00000197536, FOXP4-AS1, C19orf12, AC100872.2,
CEP44, GSTO2, MYBL1, PMEL, SYT14, LINC02018, ENSG00000272172, KCNE4, HSPD1, NHLRC3, YBX1, PLK4, POFUT3, AGXT, TFPI2, MAOA, PRR5-ARHGAP8, ATP6V0D1, EPHB1, ZC3H10, FBXW11, ARMC9, ARF1, PRPF4, AL449266.1,
LRRC8B, ACYP2, EPB42, ENSG00000254670, PDXDC1, CCNYL1, TSPAN8, CCR3, ANXA4, ZNF706, UACA, ENSG00000260093, TYRP1, RNU6ATAC32P, SEPTIN7P1, ENSG00000235491, OMA1, MYORG, ADIPOQ, DLG1, ENSG00000158747, SUGP2, PTPMT1, MRPS22, HRAT17,
RAD52, PPP1R21, ENSG00000269961, MAPKAP1, AL021408.1, KIN, HTR1A, RHOD, MAPKAPK5-AS1, RALB, PPFIA2, PECR, DUSP23, MIRLET7A2, SYNGR2, RYR2, ENSG00000185168, CPT1A, ENSG00000243694, DHX8, EMILIN2, PSMA2P3, BICD1-AS1, LINC03011, METTL15,
AC115622.1, AC008703.1, GTF2H2C, GRK2, C4orf36, CCL24, ZNF469, GOLGA2, MLECP1, LOC101929408, YTHDF3, AC211433.2, PRODHLP, GLTPD2, CLCA2, ENSG00000254271, TAF5L, PRMT6, ENSG00000266364, GMDS, ENSG00000225675, TLNRD1, HPS1, MBLAC1, ARL17B,
DCAF7, SHPK, PSMD9, SKOR1-AS1, ENSG00000280035, FLVCR1-DT, RAB7A, CCDC33, OTUD6B, OR2F2, MEMO1, KDM6B, MRPL20, ANKRD55-AS1, UTRN, ENSG00000256083, KLF16, IGFBP2, SORT1, RPS5P5, AC009108.2, TTC7B, ZEB1, MPP7, RPP40,
CTSA, ENDOG, TRIM7, WDR83, EEF1A2, AL591503.1, RPL31P62, PRPF40B, EPO, MTPN, RNF31, MUC4, AC005479.1, VTA1, CPSF4, INO80C, ZNF843, ENSG00000279161, ENSG00000228044, GLOD4, LSM2, TMEM41B, ENSG00000241362, AC011731.1, AL590787.1,
ENSG00000263096, RNF227, PLK3, ZFP90, CD82, ATP5MK, AMZ2, PANK2, AGER, LINC02932, PRICKLE2, ENSG00000234017, DEPDC1, ADRA2B, LINC01569, MIR4503, AAGAB, MIR99AHG, AC002128.2, LINC02114, UMAD1, ENSG00000280734, AGO3, FAM149B1, C16orf95,
THTPA, SMIM9, SYTL2, GRIK4, SEC24C, CSF3R, MEIS3, ENSG00000254842, TDRD10, ENSG00000100101, GAA, ATL1, AP000317.1, SOWAHC, SLC17A7, ANXA10, WDR37, MYBPC1, ENSG00000256128, PSMD14, AC018558.2, SHC2, SIRT3, ENSG00000238290, ENSG00000262481,
PGC, RXRA, WDR4, HSPA1B, AC128709.3, UBE2V2, BCL7B, ENSG00000234281, ENSG00000234789, EIF2B2, HOXA9, SLC25A43, AC009097.4, PCDH7, MFSD8, AL023803.3, RNA5SP334, NFKB2, MT-TA, WDR12, NMNAT3, ENSG00000256004, ENSG00000261420, MIR5197, RNF44,
LINC03014, ANKRD29, ZNF528, RHPN1, AADAT, JPT1, AL033381.1, RYR1, LINC02205, ADAMTS18, MTUS1-DT, MIR4252, LINC02104, NUP62, IGKV6D-41, SNRNP25, FRMD3, ZDHHC24, ENSG00000259827, CNN3, POLR1E, OTUD1, BDKRB1, SMARCD3, CRNN,
AC009229.1, BTK, PDPK2P, AC073896.4, MUC12-AS1, LRBA, MAP4K2, CHODL, UBALD1, NAA25, SNX16, AC087741.1, PRKAG3, MSLN, GRIK5, MEMO1P4, AC069185.1, ENSG00000236347, MAVS, DHRS4-AS1, MARF1, PLA2R1, LRRC8E, MKRN2, ENSG00000277466,
GUSB, CANX, PDXK, PDZRN3, THBS3-AS1, AC021242.3, ZBED1, SLC44A3, LOC124909376, NIT1, STARD8, WAC, PLAC8, DHDDS, SENP7, MIR4500HG, AC106874.1, PPCS, LRRN4CL, MRI1, ENSG00000239944, LINC00365, ACE2, WDSUB1, ZNF510,
ENSG00000270024, APOC3, NOL7, ZNF211, SPTBN5, ANKRD54, RN7SL756P, UBA2, ENSG00000237799, LOC100288416, DCTN1, ST3GAL5, GPR19, TMEM87A, PFKFB3, COX6B2, MKRN1, DDX27, AC016876.3, KIF26A, LOC105370185, POGLUT3, ADPRS, ENSG00000265008, ENSG00000273066,
PRSS27, KLHL18, C3orf52, INKA2, DNAAF19, LOXL4, MOGAT3, ENSG00000249669, MTHFSD, RPL23AP89, GPC2, CTSH, ENSG00000248727, AL158055.1, TPRA1, HMGA1, LPCAT4, MYL12B, CDC5L, CLEC4OP, ENSG00000226864, UBE2I, KCNC3, ENSG00000255136, DDC-AS1,
BCL2L11, TACO1, LOC124901355, RNU6-952P, SLC9A9, RASA2, LINC01619, AP001062.2, CENPS, SLC25A33, SLC2A4, IFNLR1, CCDC136, AP000864.1, RICTOR, ENSG00000263370, MIOX, KIAA0513, AC018742.1, TSC22D4, MIR4734, CROCCP2, SBSN, F3, LGALS8,
TRAJ52, SUPT20H, SCAMP5, MTCO3P30, C11orf58, ENSG00000271483, LTBP1, MYO18B, RPL26L1, AC091946.1, WEE2-AS1, LOC124900291, ENSG00000238085, INTS1, NLE1, TRCR1, KRABD4, GAS1, ABHD2, NIFK, APOC1, MKNK2, SCAF11, SCGB2A1, ZNF143,
CRYGS, PDGFB, B3GALT4, B4GALNT3, PHLPP1, AL512288.1, KLC1, ENSG00000248351, AC018442.2, AOC4P, YAF2, MROH7-TTC4, ENPP2, RAD54L, LOC400748, AC004837.2, CKLF, IDE, ZNF606, RPL37AP9, CHLSN, TCHP, HSD17B6, ENSG00000253330, ITGA2-AS1,
GGN, MATCAP2, ENSG00000258179, ENSG00000229922, NDST3, MFSD11, POP1, RNU6-313P, DENND2C, MVD, HPD, PMS1, ZNRD2, LOC93463, CCDC106, POLR3C, RHBDL2, SLC35B3, AC092435.1, UNC13A, SNX9, ENSG00000226445, SOX3, NAA80, AP1AR,
GAPLINC, AC026191.1, GHRLOS, MIR3936HG, ZNF322, BAG6, NHP2, GPHRB, ENSG00000280270, TTF2, AC092720.1, PIM2, ENSG00000253819, EML2-AS1, PDE11A, NABP2, PRKAG2, ENSG00000225914, TIMP2, FBXW7, CMIP, KIAA0753, ADAM29, RPL8P5, AL645941.3,
ENSG00000257622, PTPRF, MIR3178, LTB4R, GOLGA8A, INPP5A, ZNF17, PDE8A, ZNF526, RNU6-1043P, ZNF800, AC100778.3, CCDC88A, DONSON, ENSG00000228043, TM4SF19, AC015917.2, ACADSB, DAZAP2, RUNDC3A, AC034102.6, DEDD, SLC35C1, LINC02709, AL513320.1,
SPIRE1, MTMR11, ENSG00000230021, TRAV13-1, ENSG00000248996, PIWIL2, AL162713.1, AL049775.3, SNX12, TTC41P, ENSG00000243243, ZNF345, AC103925.1, LINC01739, C2CD2, NFAT5, CTF1, PGD, ZBTB37, AC145207.2, ENSG00000268790, PUM3, MAT1A, HIGD2B, AC009063.3,
KLHL9, RN7SL622P, FMO5, CAAP1, DBNDD2, ACAD8, PRKCI, KIF6, ZNF189, ENSG00000154874, ZBTB33, ITGA1, SMCR8, PTK7, PABPC1, ENSG00000245322, CCDC157, TRPC4AP, DPH5-DT, ENSG00000229155, ENSG00000238166, CHEK2, SHLD1, RTTN, OGG1
